# fucosidase activity

Organism: Mus musculus
Source: Gene Ontology annotations
Aspect: molecular function
Evidence codes: IEA electronic annotation; ISO sequence orthology

Catalysis of the hydrolysis of fucosyl compounds, substances containing a group derived from a cyclic form of fucose or a fucose derivative.

Genes annotated directly (2):
- Fuca2 (fucosidase, alpha-L- 2, plasma): enables, IEA
- Fuca1 (fucosidase, alpha-L- 1, tissue): enables, ISO; IEA

Identifier: GO:0015928
Parent terms: is a hydrolase activity, hydrolyzing O-glycosyl compounds
Child terms with annotated genes: alpha-L-fucosidase activity (2)
